Organism: Rattus norvegicus
Source: miEAA, GO Annotations indirect mature

microRNAs (2):
- rno-miR-144-3p
- rno-miR-344b-1-3p

microRNA set: positive regulation of xenophagy (GO:1904417)
